GO term: isomerase activity
Species: Caenorhabditis elegans
Database: Gene Ontology annotations
Description: Catalysis of the geometric or structural changes within one molecule. Isomerase is the systematic name for any enzyme of EC class 5.
Identifier: GO:0016853
Parent terms: is a catalytic activity
Child terms with annotated genes: racemase and epimerase activity (12); cis-trans isomerase activity (34); intramolecular oxidoreductase activity (32); intramolecular transferase activity (16); intramolecular lyase activity (1); macromolecular conformation isomerase activity (149)
Aspect: molecular function
Evidence codes: IEA electronic annotation

Genes annotated directly: enables, IEA (23):
- C01B4.6 (Aldose 1-epimerase)
- cyn-12 (Peptidyl-prolyl cis-trans isomerase)
- cyn-13 (Peptidyl-prolyl cis-trans isomerase;Peptidyl-prolyl cis-trans isomerase E)
- cyn-15 (peptidylprolyl isomerase)
- cyn-16 (Spliceosome-associated protein CWC27 homolog)
- F58A6.1 (Delta(3,5)-Delta(2,4)-dienoyl-CoA isomerase, mitochondrial)
- fkb-1 (peptidylprolyl isomerase)
- fkb-2 (peptidylprolyl isomerase)
- fkb-3 (peptidylprolyl isomerase)
- fkb-4 (peptidylprolyl isomerase)
- fkb-5 (peptidylprolyl isomerase)
- fkb-6 (peptidylprolyl isomerase)
- fkb-7 (peptidylprolyl isomerase)
- fkb-8 (peptidylprolyl isomerase)
- gpi-1 (Glucose-6-phosphate isomerase)
- mmcm-1 (putative methylmalonyl-CoA mutase, mitochondrial)
- pinn-1 (Peptidyl-prolyl cis-trans isomerase)
- pinn-4 (Peptidyl-prolyl cis-trans isomerase)
- T22F3.12 (Peptidyl-prolyl cis-trans isomerase)
- Y17G9B.4 (Peptidyl-prolyl cis-trans isomerase)
- Y19D10A.16 (Aldose 1-epimerase)
- Y25C1A.13 (Delta(3,5)-Delta(2,4)-dienoyl-CoA isomerase, mitochondrial)
- ZC250.5 (PPIase cyclophilin-type domain-containing protein)

Further genes annotated to more specific terms (221):
cyn-2, M04D5.1, ech-4, helq-1, mcm-3, dkc-1, Y43B11AR.3, top-3B, cyn-3, dhc-3, ddx-52, F55F8.2, rpt-6, Y49E10.4, erp-44.1, hum-8, mog-5, Y116F11A.1, hum-6, pdi-6, pif-1, mtr-4, rpt-3, ddx-10, gst-43,
skih-2, top-2, ddx-17, Y73B6BL.29, cyn-6, cku-80, pgm-2, top-3A, C01G10.9, che-3, pges-2, C05C8.7, twnk-1, cyn-1, ddx-15, nmy-1, let-355, hse-5, myo-1, tpi-1, C08F8.2, spe-15, Y106G6D.5, mcm-4, hum-10,
Y53G8B.1, hum-4, F11C3.1, mog-4, serr-1, tag-124, cku-70, cyn-4, F56F11.4, dhc-1, C46F11.4, ipgm-1, pdi-3, hum-7, unc-116, cyn-11, mif-4, smrc-1, crld-1, erp-44.3, F08F8.7, C10G11.8, klp-20, C18C4.7, ruvb-1,
osm-3, C24A3.4, sig-7, rpt-1, spas-1, rha-2, Y71H2AM.20, klp-3, bmk-1, mcm-5, Y48C3A.20, gale-1, ZK632.4, rpia-1, figl-1, hum-2, hcp-2, dog-1, pdi-2, ddx-19, rha-1, H20J04.4, mif-1, fahd-1, inos-1,
mce-1, idi-1, cgh-1, aipr-1, unc-54, klp-11, F57B9.3, xpd-1, chd-3, gst-42, tyr-2, cyn-8, dna-2, eif-4A3, B0511.6, ythc-2, ZK512.2, inf-1, hel-1, laf-1, xpb-1, T26G10.1, mif-2, wrn-1, glf-1,
klp-6, erp-44.2, ddx-35, klp-7, ddx-23, ddx-46, mei-1, dpy-11, nmy-2, rml-3, R03D7.2, K07E8.7, klp-19, znfx-1, C24H12.4, C14B9.2, spo-11, Y54G11A.3, Y52E8A.1, klp-17, klp-4, myo-6, kap-1, rpt-2, mel-46,
him-6, glh-3, cyn-5, mut-14, hsd-1, C11G6.2, rcq-5, pgm-1, rde-12, R05D3.12, klp-15, rpt-4, B0272.4, Y55F3BR.1, hum-1, smg-2, pgl-1, ruvb-2, Y18D10A.3, ZK686.2, B0024.11, F52B11.2, glh-1, C05D11.5, rpt-5,
K02F3.12, ZK892.4, emb-4, mcm-2, vbh-1, T19C9.10, myo-2, pgm-3, unc-104, ZK287.7, nmy-3, hum-5, zen-4, sacy-1, glh-4, snrp-200, F47G4.4, mcm-6, mif-3, mcm-7, cin-4, myo-3, cyn-9, vab-8, rtel-1,
glh-2, cyn-10, cyn-7, klp-18, ddx-27, hzl-1, klp-12, mog-1, myo-5, Y51H7C.9, pdi-1, eri-7, klp-13, F33D11.10, pus-1, Y94H6A.5, top-1, smgl-2, F47G4.5, C05C10.2, chl-1
